Organism: Homo sapiens
Source: HGNC gene groups

Members (3):
- MIR133A2
- MIR133A1
- MIR133B

Gene group: MicroRNA MIR133 family (MIR133)
mir-133 is a type of non-coding RNA called a microRNA that was first experimentally characterised in mice. Homologues have since been discovered in several other species including invertebrates such as the fruitfly Drosophila melanogaster. Each species often encodes multiple microRNAs with identical or similar mature sequence. For example, in the human genome there are three known miR-133 genes: miR-133a-1, miR-133a-2 and miR-133b found on chromosomes 18, 20 and 6 respectively. The mature sequence is excised from the 3' arm of the hairpin. miR-133 is expressed in muscle tissue and appears to repress the expression of non-muscle genes. References: PMID:26113018.
Identifier: HGNC group 1708
Parent terms: subgroup of MicroRNAs (MIR)
